EMCN (Homo sapiens): relations recorded in curated interaction databases

EMCN interacts with ACTA2 (BioGRID) [PMID 33961781]; CRYGD (BioGRID) [PMID 33961781]; MPRIP (BioGRID) [PMID 33961781]; NEXN (BioGRID) [PMID 33961781]; OPTN (HPRD) [PMID 11418125]; OSGEP (BioGRID) [PMID 11418125]; PLEKHG3 (BioGRID) [PMID 33961781]; PPP1R9A (BioGRID) [PMID 33961781]; SELL (BioGRID/HPRD) [PMID 15249540]; SGTB (IntAct/BioGRID) [PMID 32296183].